Organism: Homo sapiens
Source: CellMarker 2.0
Tissue: Embryo
Condition: normal

Marker genes (2):
- DESMIN: experiment (PMID 31956040)
- MYOD1 (myogenic differentiation 1): reported as MYOD; experiment (PMID 31956040)

Cell type: Myogenic progenitor cell, Embryo
Papers: Self-Organizing 3D Human Trunk Neuromuscular Organoids. Cell stem cell 2020 (PMID 31956040)
